# female sex differentiation

Organism: Gallus gallus
Source: Gene Ontology annotations
Aspect: biological process
Evidence codes: IMP mutant phenotype

The establishment of the sex of a female organism by physical differentiation.

Genes annotated directly (1):
- HINTLA10 (HINT like A10): involved in, IMP PMID:11029061

Further genes annotated to more specific terms (29):
- TGFB1 (transforming growth factor beta 1)
- SLIT2 (slit guidance ligand 2)
- KIT (KIT proto-oncogene, receptor tyrosine kinase)
- LEP (leptin)
- NR5A1 (nuclear receptor subfamily 5 group A member 1)
- LRP2 (LDL receptor related protein 2)
- QSOX2 (quiescin sulfhydryl oxidase 2)
- CYP19A1 (cytochrome P450 family 19 subfamily A member 1)
- HYAL3 (hyaluronoglucosaminidase 3)
- EIF2B2 (eukaryotic translation initiation factor 2B subunit beta)
- LHCGR (luteinizing hormone/choriogonadotropin receptor)
- NRIP1 (nuclear receptor interacting protein 1)
- NPR2 (natriuretic peptide receptor 2)
- EIF2B4 (eukaryotic translation initiation factor 2B subunit delta)
- LHFPL2 (LHFPL tetraspan subfamily member 2)
- SLIT3 (slit guidance ligand 3)
- TGFB2 (transforming growth factor beta 2)
- STRA6 (stimulated by retinoic acid 6)
- NPPC (natriuretic peptide C)
- EIF2B5 (eukaryotic translation initiation factor 2B subunit epsilon)
- LHX1 (LIM homeobox 1)
- NR2F2 (nuclear receptor subfamily 2 group F member 2)
- TBX3 (T-box transcription factor 3)
- FSHR (follicle stimulating hormone receptor)
- CEBPB (CCAAT/enhancer binding protein beta)
- FSHB (follicle stimulating hormone beta subunit)
- INHBA (inhibin beta A subunit)
- FZD4 (frizzled class receptor 4)
- NUP107 (nucleoporin 107)

Identifier: GO:0046660
Parent terms: is a sex differentiation; part of multicellular organism development
Child terms with annotated genes: female genitalia development (5); development of primary female sexual characteristics (25)
